DDX47 (Homo sapiens): relations recorded in MSigDB transcription factor motif sets

DDX47 has its expression controlled by CEBPB; ELK1; ETS1; GABPA; GABPB2; STAT1.